Organism: Homo sapiens
Source: Gene Ontology annotations
Aspect: biological process
Evidence codes: IDA direct assay; IEA electronic annotation

Genes annotated directly (3):
- CCK (cholecystokinin): involved in, IEA
- CCKAR (cholecystokinin A receptor): involved in, IDA PMID:8503909
- CCKBR (cholecystokinin B receptor): involved in, IDA PMID:7681836

GO term: cholecystokinin signaling pathway
A G protein-coupled receptor signaling pathway initiated by cholecystokinin binding to its receptor on the surface of a target cell, and ending with the regulation of a downstream cellular process, e.g. transcription.
Identifier: GO:0038188
Synonyms: CCK signaling
Parent terms: is a G protein-coupled receptor signaling pathway
